# renal agenesis

Organism: Mus musculus
Source: Alliance of Genome Resources disease annotations
Evidence codes: IEA electronic annotation

A renal disease that is characterized by the failure of one or both kidneys to develop.

Associated genes (4):
- Fgf20 (fibroblast growth factor 20): implicated via orthology, IEA based on FGF20 (Hsa)
- Gfra1 (glial cell line derived neurotrophic factor family receptor alpha 1): implicated via orthology, IEA based on GFRA1 (Hsa)
- Greb1l (growth regulation by estrogen in breast cancer-like): implicated via orthology, IEA based on GREB1L (Hsa), greb1l (Dre)
- Itga8 (integrin alpha 8): implicated via orthology, IEA based on ITGA8 (Hsa)

Further genes annotated to more specific terms (1):
- Npnt (nephronectin)

Identifier: DOID:14766
Synonyms: bilateral renal agenesis; hereditary renal agenesis; Hereditary Renal Aplasia; hereditary urogenital adysplasia; HRA; RENAL ADYSPLASIA
Parent terms: is a kidney disease; is a Urogenital Abnormalities
Child terms with annotated genes: bilateral renal aplasia (1)
